# IRX3 (iroquois homeobox 3)

Organism: Homo sapiens
Source: ChEA3 tissue library, prostate
Content: genes co-expressed with the factor in samples of this tissue

Co-expressed genes (300):
IRX5, YBX2, IQSEC2, HSPB1, SSX9P, TMT1A, APLN, MAGEC2, ALDH3A2, AF277315.13, SLITRK6, SRRM3, GUCY2D, RP13-16H11.9, SSX6P, RTN4RL1, ABRACL, CTAG1B, MAGEB2, HMOX2, DDX43P3, CLRN3, RP11-402P6.15, PRSS41, CTAG1A,
GRIN2D, FAM111B, RP4-725G10.4, SSX2, CCND1, BBC3, CDKN1B, AC255093.1, MAGEL2, CTAG2, IRF2BP1, SSX3, ZNF729, KNOP1P5, AC010091.1, CITED2, SMC1B, RP11-1E11.1, VN1R87P, SSX2B, GFY, CTD-3187F8.6, LIG1, RP3-422G23.4, CILP2,
VIL1, SLC47A1P1, H1-10, IGLVI-56, RGS2, CGB2, MAGEA4, IGLVV-58, RP11-763B22.7, SPOUT1, RP11-551L14.7, TM4SF5, DPEP3, NKX2-5, C1orf35, RP1-142F18.2, JPH3, PTCD1, NUCKS1, DPPA5, KRAS, AC005307.3, RP11-206L10.17, MLLT10P1, PEG10,
BMP6P1, CSRNP2, PXMP2, PTH2, BEX5, ZNF98, AJM1, CCKBR, SMPDL3A, CA11, RASA4CP, GRM8, ECI1, PON1, CGN, TPTE, ICAM5, HMGCR, RIBC2, MLLT10P2, CHRNE, AC104073.1, MVK, GON4L, DUT,
AF146191.6, HNRNPA1, HMGN5, RADX, GPAT2, PAPSS1, GFER, TGFBR3L, TCF15, CDC42BPG, HMCES, MAPK8IP2, HOXA5, HNRNPA0, RHBDL1, MEX3D, SPATA2L, TRAPPC6A, IGHV7-81, SHISA8, RNF225, TMEM238, ZNF282, UBALD2, ADSS1,
NFIX, LL0YNC03-29C1.1, RBBP8NL, FEM1AP1, MEIOB, NOTCH1, TOPORS, SPDYC, ZNF595, ISY1, ZNF492, AC255093.2, IRF2BPL, ARID3C, CTD-2135J3.4, CHADL, BAG1, RBM22P3, SLC2A4RG, ZNF723, MDGA2, IGLVIV-59, PITX1, RP11-1217F2.22, CASKIN1,
BORCS6, PKN3, RP11-344E13.1, REPS1, CR769776.3, H2AZ2, HMGCS1, LIPI, GABRB1, POU4F2, CORO6, DBX2, ELOVL6, CDT1, ATG4D, PCDHB8, DCAF12L2, GPR37, FRG1EP, CTCF, ZNF771, ZNF681, SCPEP1, CRLF1, STX10,
SPSB3, RPS2, TBC1D3JP, PLEKHH3, ANKRD26P1, ASIP, CERS1, IGHVII-78-1, VN1R110P, TUSC1, EPHA3, ZNF503, HOXC9, DCTN3, PTMAP5, BRME1, TERF2IP, OR8A1, RP11-22B23.2, KIF5A, INAFM1, ACTN4, MFSD6L, LL22NC03-30E12.13, NXF2,
RHOT1P1, FOXD4, ZNF676, FSAF1, HBE1, IDI1, ZNF789, PYM1, VWA5B2, RP11-736N17.9, TOMM20, IFITM10, CALM3, ZNF428, RP11-389C8.1, PARP1, RP11-561N12.2, AP000445.1, SLC25A15P4, FBXO2, PLEKHF2, DERL3, RPL7AP28, DOK6, MSI1,
DHRS13, USP32P3, CYP51A1, GUSBP12, ZNF764, AC114776.1, MARCHF9, RP11-746P2.3, KMT5AP1, RP11-187C18.3, ASB8, CAMK2N2, RPL18A, PAN2, BX842568.1, ZNF579, GADD45G, ZFPM1, BAX, ZFYVE19, C8orf82, PPP1R37, RAB4A, RP11-111F5.2, TXNIP,
MARCKS, PTMS, MVD, RNF40, PRPF6, PRSS21, RABL6, RAMP1, HAGHL, SLC9A3, DAZAP2, RBM8A, NHSL1, SREBF2, VCX3B, GUCY1A2, STBD1, ARHGDIG, NEMP1, HADHA, BNIP3P30, FBXL15, CTB-60B18.23, TRIM24, CDKN2D,
NKPD1, NOP53, ZNF787, RP11-21I4.3, CDIP1, ASB9, SV2A, CDK2AP2P3, SLC38A4, CTD-2318O12.1, RP11-22B23.1, RBMXP2, TLX2, PACSIN1, RP11-407N17.3, RSL24D1P3, CTD-2555K7.3, NRN1, C8G, EEFSEC, NEK2, CYP4F3, EZHIP, CIMAP1D, MMAB
